Set: Immunodeficiency with factor H anomaly ORPHA:200421
Species: Homo sapiens
Database: Enrichr library Orphanet Augmented 2021
Set type: genes associated with a disease
Resource: http://www.orphadata.org/

Genes (101):
TM4SF1 ISLR CPED1 LAMA2 CPQ ALDH1A1 PLSCR4 A2M C1S COX7A1 ADH1C BGN CFH ITGBL1 CFB CD34 ROBO4 SYNPO2 CYBRD1 PODN APOL1 MEDAG PDGFRA TLR3 ELN
C3 SRPX2 SERPING1 MYLK COL15A1 GBP1 TEK LYVE1 ABI3BP LAMA4 DCN GBP3 DAB2 RARRES1 IL6ST AQP1 ACVRL1 POSTN GABRE EMP1 AKR1C3 CD59 STOM ABCA6 IGFBP7
CCN4 FMOD LUM OPTN IL33 GGT5 EPAS1 LTBP2 FAP COL6A3 PLA2R1 FMO3 ADGRF5 CCDC80 EHD2 C6 ITGA1 VCAM1 COPZ2 PDK4 ABCA8 ADH1B TNS1 C1QTNF5 AKR1C2
HSD11B1 CCL14 CFI TNS2 ADGRL4 PDE7B PALMD PTPRM IL1R1 FMO2 SEC16B ASPN TGM2 C1R CAVIN2 SVEP1 NNMT COL3A1 FBLN5 ECM2 DPT CAV2 MXRA5 AKR1C1 COL1A2
CLEC14A
